amidase activity (GO:0004040)
Homo sapiens, miEAA, GO Annotations indirect mature

microRNAs (23):
hsa-miR-1321, hsa-miR-25-5p, hsa-miR-335-5p, hsa-miR-423-5p, hsa-miR-4510, hsa-miR-4537, hsa-miR-455-3p, hsa-miR-4695-5p, hsa-miR-4739, hsa-miR-4756-5p, hsa-miR-6127, hsa-miR-6129, hsa-miR-6130, hsa-miR-6133, hsa-miR-6499-3p, hsa-miR-6516-5p, hsa-miR-665, hsa-miR-6730-5p, hsa-miR-6840-3p, hsa-miR-6873-5p, hsa-miR-7106-5p, hsa-miR-7160-3p, hsa-miR-766-5p
